Organism: Bos taurus
Source: Gene Ontology annotations
Aspect: molecular function
Evidence codes: IEA electronic annotation

Genes annotated directly (1):
- GPHN (gephyrin): enables, IEA

GO term: molybdopterin molybdotransferase activity
Catalysis of the reaction adenylyl-molybdopterin + molybdate = molybdenum cofactor + AMP.
Identifier: GO:0061599
Parent terms: is a transferase activity
